Organism: Xenopus laevis
Source: Gene Ontology annotations
Aspect: biological process
Evidence codes: IDA direct assay

Genes annotated directly (1):
- pex5.S (peroxisomal biogenesis factor 5 S homeolog): acts upstream of or within, IDA PMID:35931083

GO term: protein import into peroxisome matrix, translocation
The process in which proteins are moved across the peroxisomal membrane into the matrix. It is likely that the peroxisome targeting sequence receptor remains associated with cargo proteins during translocation.
Identifier: GO:0016561
Synonyms: peroxisome matrix protein import, translocation; protein translocation during peroxisome matrix protein import; protein translocation during protein import into peroxisome matrix; protein translocation during protein transport into peroxisome matrix; protein transport into peroxisome matrix, translocation
Parent terms: is a intracellular protein transmembrane transport; part of protein import into peroxisome matrix
